protein serine/threonine kinase binding (GO:0120283)
Mus musculus, miEAA, GO Annotations indirect mature

microRNAs (65):
mmu-miR-1960, mmu-miR-669i, mmu-miR-362-5p, mmu-miR-1955-3p, mmu-miR-466i-3p, mmu-miR-153-3p, mmu-miR-223-3p, mmu-let-7b-5p, mmu-miR-148b-3p, mmu-miR-17-5p, mmu-miR-468-3p, mmu-miR-155-5p, mmu-miR-466o-3p, mmu-miR-19b-3p, mmu-miR-182-5p, mmu-miR-717, mmu-miR-7b-5p, mmu-miR-669h-3p, mmu-miR-3473c, mmu-miR-205-5p, mmu-miR-466q, mmu-miR-297b-5p, mmu-miR-29b-1-5p, mmu-miR-143-3p, mmu-miR-466g,
mmu-miR-3473d, mmu-miR-669k-3p, mmu-miR-344-3p, mmu-miR-124-3p, mmu-miR-101a-3p, mmu-miR-709, mmu-miR-15a-5p, mmu-miR-297a-5p, mmu-miR-467f, mmu-miR-669j, mmu-miR-669c-3p, mmu-miR-329-3p, mmu-miR-214-3p, mmu-miR-148a-3p, mmu-miR-324-3p, mmu-miR-301b-3p, mmu-miR-26a-5p, mmu-miR-340-5p, mmu-miR-342-5p, mmu-miR-3572-3p, mmu-miR-149-5p, mmu-miR-495-3p, mmu-miR-448-3p, mmu-miR-679-5p, mmu-miR-34b-5p,
mmu-miR-881-3p, mmu-miR-181a-5p, mmu-miR-1192, mmu-miR-466m-3p, mmu-miR-199a-3p, mmu-miR-362-3p, mmu-miR-451a, mmu-miR-297c-5p, mmu-miR-203-3p, mmu-miR-466f-3p, mmu-miR-674-5p, mmu-miR-150-5p, mmu-miR-669f-3p, mmu-miR-3097-3p, mmu-miR-152-3p
